THEM6
Homo sapiens, miEAA, miRTarBase mature

microRNAs (37):
hsa-miR-3612, hsa-miR-3689d, hsa-let-7b-5p, hsa-let-7i-5p, hsa-miR-4418, hsa-miR-4458, hsa-miR-877-5p, hsa-miR-3922-5p, hsa-miR-1296-3p, hsa-miR-6851-5p, hsa-let-7g-5p, hsa-let-7f-5p, hsa-miR-3125, hsa-miR-4695-5p, hsa-miR-194-3p, hsa-miR-6499-3p, hsa-let-7c-5p, hsa-miR-4708-3p, hsa-miR-3916, hsa-miR-98-5p, hsa-miR-192-5p, hsa-miR-17-3p, hsa-let-7e-5p, hsa-miR-215-5p, hsa-miR-509-5p,
hsa-miR-6809-5p, hsa-miR-6831-5p, hsa-miR-3927-3p, hsa-miR-509-3-5p, hsa-miR-124-3p, hsa-let-7a-5p, hsa-miR-6859-5p, hsa-miR-4451, hsa-let-7d-5p, hsa-miR-650, hsa-miR-4500, hsa-miR-765
